guanine transport
Danio rerio, Gene Ontology annotations

The directed movement of guanine, 2-amino-6-hydroxypurine, into, out of or within a cell, or between cells, by means of some agent such as a transporter or pore.

Identifier: GO:0015854
Parent terms: is a purine nucleobase transport
Aspect: biological process
Evidence codes: IBA biological aspect of ancestor

Genes annotated directly (1):
- slc29a2 (solute carrier family 29 member 2): involved in, IBA
